# RBSN (rabenosyn, RAB effector)

Organism: Homo sapiens
Source: ChEA3 tissue library, circulatory
Content: genes co-expressed with the factor in samples of this tissue

Co-expressed genes (300):
INVS, ACOX1, ZNF460, ZNF805, NDUFA9P1, AP004289.1, KDM5A, NBAS, AC003989.4, HECTD1, RP11-506H20.2, TAF1, CEP192, AP004290.1, SPTBN1, B3GALNT2, RP11-603K19.1, ZNF236, MIB1, RP11-169K17.2, IFT172, RPS3P2, RP11-5N19.3, RP11-175B9.2, RP11-176H8.1,
ZBED6, BIRC6, WDR7, RP11-430C7.2, USP9X, NTN3, DUTP7, ZFYVE9, SAMD11P1, CAND1, ZNF417, MTMR4, RP11-17E4.1, DOP1A, RP11-486G15.1, RP11-613M10.8, TAS2R50, SMG1P6, PRDX2P3, PHB1P12, RAB5CP1, RBM15, MDN1, SRMP2, PPEF2,
KRT18P31, MTMR3, FBXW11, RP11-214J9.1, ELOBP4, UBE2CP1, CCNJP2, ADCY9, MKRN5P, DNM1P47, RP11-252A24.2, PHB1P2, RP11-108M11.3, RPL12P31, KLHL36, RP11-239C9.1, RTL1, KLHL11, GOLGA3, HERC1, CDHR5, RP11-98J23.2, CTB-20D2.1, ZNF75A, RP11-631M21.7,
AC004945.1, AC092835.2, AC007312.3, RNF169, RBM22P4, TAS1R3, CHD6, DMXL1, MAP3K4, TP53BP1, FBXO21, H4C5, AC127070.1, ZNF221, ZNF148, LRP6, TYRO3P, UBR2, AC005086.3, GAPVD1, RP11-532F6.2, PRR13P1, MPDZ, RP11-212D19.5, CTD-2522E6.4,
COX5BP3, ZNF772, RP11-359B20.1, CSNK1G2P1, PLEKHG6, POFUT3, GPR79P, SLC1A6, EIF4B, PRDX2P1, TEP1, RP11-235P11.1, ZNF510, NMNAT1, GUSBP9, H2BC18, SLC25A39P1, LDHAL6B, PDXDC1, RP11-767L7.2, RXFP4, RPS2P44, THADA, UBR5, RPL13P4,
RPL7AP2, GAPDHP55, MARCKSL1P1, ZSCAN20, AC012066.1, AF011889.5, SLC35F5, ZNF132, RP3-522J7.5, ZZZ3, AC003989.3, AC121251.1, EXOC4, SBF2, TNPO1P1, AC006195.2, ERVFRD-1, RPL26P35, ZNF407, H2BC21, LRBA, AC096949.1, PRMT1P1, AGO1, TAS2R3,
RP11-508N12.3, AC017028.1, RP11-797J4.1, RIMBP3, HMGN2P35, RTEL1P1, RP5-979D14.1, AMOTL1, SOCS7, RP11-451F14.1, RP11-956A19.1, SNRPCP4, TMX2P1, RP11-801G16.2, ANKRD30BL, INPP4A, SEBOX, ZNF436, AC006994.1, CLPB, JRK, RP11-445J14.1, RP11-674I16.1, SPG11, OR7E13P,
PPP1R1AP1, H4C8, AC097721.1, RP11-15E18.5, TTC23, DOCK1, PTPN2P2, DPYD, RP11-491H9.3, ARFGEF2, AC108059.4, NANOGP5, PHB1P19, HMGN1P12, RP11-635N19.2, CA15P1, CLASP2, FDPSP7, SETX, DST, RP4-687K1.2, RP11-673D15.8, RPS29P22, RPL23AP36, ATP1B1P1,
RIMKLBP2, PRELID1P3, ZYG11B, TCF20, TRIP12, CTB-159G17.4, ZNF451, NDUFB4P1, RAP2A, RCVRN, AKR1E2, MRPS6P2, TTC21B, NEK4, H2BC8, PLCG2, TULP4, RAF1, RELL1, CTBP2P8, TNKS, EDRF1, ACTG1P10, CHCHD4P5, DENND4C,
H4C2, HS3ST4, GLRX5, FTH1P24, TBC1D5, GPR21, RP11-1070B7.3, ATR, CIMAP1A, PTPN20, AC011406.2, H2BC5, SUMO2P14, SBNO1, ZNF124, DFFA, RETREG3, RP11-317B17.4, TRAPPC8, ZDBF2, DDX6, RP11-139E19.2, LTN1, FBXO38, NDUFA3P2,
RP11-123C21.3, POU3F3, RP11-174F8.1, WDFY3, SSXP10, TAS2R12P, LIG3, RP11-293A21.2, RP11-458D21.5, MTHFR, POLHP1, SLC25A6P3, ERCC6, ASCC3, SOCS6, CTC-527H23.1, POFUT4, ENPP7P1, TAS2R19, ABCB6, ANKRD27, SLC35E2A, LGR6, MACF1, RP11-384B12.2,
AC007279.2, PPP1R26P1, TAS2R46, KRT18P57, HUWE1, H2AC17, H2AC21, DPYSL2, RP11-402L5.2, FTH1P25, RP11-467J12.3, TAS2R43, CEP295NL, ERCC6L2, PRR14L, FP325331.1, AF196972.3, DHX8, AMFR, ZFHX3, RP11-568G11.5, AC018442.1, ZNF619, FRYL, ATP6V0E1P1
